# p38MAPK events

Organism: Homo sapiens
Source: miEAA, miRPathDB Reactome mature

microRNAs (7):
- hsa-let-7a-5p
- hsa-miR-543
- hsa-miR-27a-3p
- hsa-miR-181a-5p
- hsa-miR-143-3p
- hsa-miR-6757-3p
- hsa-miR-205-5p
